Organism: Homo sapiens
Source: Enrichr library PFOCR Pathways 2023
Set type: genes read from a pathway figure of a published paper
Resource: https://pfocr.wikipathways.org/

Genes (32):
- FGF10 (fibroblast growth factor 10)
- FGFR2 (fibroblast growth factor receptor 2)
- IRX2 (iroquois homeobox 2)
- KCNJ2 (potassium inwardly rectifying channel subfamily J member 2)
- KLF4 (KLF transcription factor 4)
- KLF5 (KLF transcription factor 5)
- KLK1 (kallikrein 1)
- KLK1B1
- KLK1B11
- KLK1B16
- KLK1B21
- KLK1B22
- KLK1B24
- KLK1B26
- KLK1B27
- KLK1B3
- KLK1B4
- KLK1B5
- KLK1B8
- KLK1B9
- KLK2 (kallikrein related peptidase 2)
- KLK3 (kallikrein related peptidase 3)
- MAP2 (microtubule associated protein 2)
- MAP2K1 (mitogen-activated protein kinase kinase 1)
- MLPH (melanophilin)
- NKX3-1 (NK3 homeobox 1)
- SKIL (SKI like proto-oncogene)
- SOX9 (SRY-box transcription factor 9)
- SP4 (Sp4 transcription factor)
- TBX5 (T-box transcription factor 5)
- VGLL3 (vestigial like family member 3)
- ZFP36L1 (ZFP36 like 1 zinc finger CCCH-type)

Set: PMC4320069 F1
Study: PMC4320069
